Organism: Homo sapiens
Source: miEAA, GO Annotations indirect mature

microRNAs (5):
- hsa-miR-155-5p
- hsa-miR-192-5p
- hsa-miR-215-5p
- hsa-miR-378b
- hsa-miR-92a-3p

microRNA set: negative regulation of epithelial cell proliferation involved in prostate gland development (GO:0060770)
